Organism: Homo sapiens
Source: Harmonizome dataset GO Biological Process Annotations 2023
Set type: biological process
Association: gene-biological process associations from curated gene annotations
Measurement: association by literature curation

Genes (11):
ABHD2, BMP4, BMP7, CALCOCO1, ESR1, GPER1, MAPK1, MED1, OR51E2, PLPP1, ZDHHC7

Gene set: steroid hormone mediated signaling pathway
A series of molecular signals mediated by a steroid hormone binding to a receptor. (Gene Ontology, GO_0043401)
Link: http://amigo.geneontology.org/amigo/term/GO_0043401
